PMC7772706 F3a
Homo sapiens, Enrichr library PFOCR Pathways 2023

Study: PMC7772706
Set type: genes read from a pathway figure of a published paper
Resource: https://pfocr.wikipathways.org/

Genes (27):
- AR (androgen receptor)
- AHI1 (Abelson helper integration site 1)
- TLR9 (toll like receptor 9)
- RALA (RAS like proto-oncogene A)
- RILP (Rab interacting lysosomal protein)
- SKI (SKI proto-oncogene)
- TLR4 (toll like receptor 4)
- RHOA (ras homolog family member A)
- NAIP2
- TRAF6 (TNF receptor associated factor 6)
- NEB (nebulin)
- SP1 (Sp1 transcription factor)
- FADD (Fas associated via death domain)
- AHNAK (AHNAK nucleoprotein)
- GAPDH-PS15
- CASP7 (caspase 7)
- TRADD (TNFRSF1A associated via death domain)
- PODXL (podocalyxin like)
- MYC (MYC proto-oncogene, bHLH transcription factor)
- MAFK (MAF bZIP transcription factor K)
- GAPDH (glyceraldehyde-3-phosphate dehydrogenase)
- NAIP (NLR family apoptosis inhibitory protein)
- TIRAP (TIR domain containing adaptor protein)
- IL1B (interleukin 1 beta)
- NLRP3 (NLR family pyrin domain containing 3)
- TRAF2 (TNF receptor associated factor 2)
- SP2 (Sp2 transcription factor)
